# Viral_Stoff-Khalili06_19genes

Organism: Homo sapiens
Source: GeneSigDB
Tissue: Viral
Study organism: Human
Platform: multiple platforms
Source paper: PMID 16410819, Table31

Table 3 Descriptive microarray results of apoptosis genes unique to human liver tissue slices that were up- or downregulated after infection with Adnull or AdDelta24 Only genes with >2-fold change were considered to be modulated. NC means no change.

Genes (19):
NGFR, CXCR4, GADD45G, ADRA1A, TNFRSF10D, CUL5, CD5L, TRAF5, TNFAIP8, PLAGL1, FCMR, FADD, DAPK3, STK17A, CYCS, CARD8, TNFRSF10A, TP53BP2, PPP1R13L
